Organism: Homo sapiens
Source: Harmonizome dataset JASPAR Predicted Human Transcription Factor Targets 2025
Set type: transcription factor
Association: target gene-transcription factor associations predicted using known transcription factor binding site motifs
Measurement: association by computational motif search

Genes (2002):
AKAP17A, TMEM225B, CACNG8, H4C15, OR8I2, CFAP73, CELF5, API5, DDI2, OR8H2, OR2L5, CCDC172, OR4Q2, OR4K17, GABRA1, CYLC2, ITGA10, COPS2, PRR20E, ZNF536, CXCL10, DUXB, OR8H3, TTC8, NPVF,
LIPI, GRIA1, GRID2, OR51A7, OR4F15, TRPA1, DEFB112, P2RY12, ZNF160, SLC34A2, TAAR8, OR8U1, RFPL4AL1, ZFAND2B, FCRLB, SMARCAD1, CPNE2, OR4F17, MAPRE2, GOLGA8T, GOLGA8H, GOLGA8J, CD200R1, FABP9, STRADB,
GPHRA, OR2L2, GLMN, OR4P4, OR5AR1, RGS21, LGSN, LRRC69, DEFB114, OR5T1, OR2T11, RRH, PNKD, OR6C6, PTPMT1, H2AP, VAMP7, PDK4, CST8, RIPOR1, GOLGA8N, RFPL4A, GMNC, RRAGB, SLC9A4,
OR10K2, DTHD1, POLR1B, EYS, SPRYD4, MEF2C, TRAFD1, PEX7, H3C7, ADH7, TAS2R10, TRIM64, FMO4, OR4M2B, TAX1BP1, LRRC19, SPTA1, PMEL, OR1C1, NNT, OR5AL1, OR4N5, DEFB113, KCNMB3, DEFB110,
MRNIP, PCDHB11, PCNX4, TM9SF4, KRTAP2-2, DMTF1, OR5T3, DHRS2, TBX5, TACC1, ENAM, OR6C3, KNL1, CDC14A, IFIT3, CDH19, DNASE2B, OR4E2, SCPPPQ1, COQ5, CPM, SLC44A2, DOT1L, PP2D1, GPR141,
HTR3E, DNAI7, FGF12, MRPL48, OR10K1, TUSC3, FOXC2, SSU72L6, SLC15A5, NIPSNAP3A, ZFHX4, SLC38A1, GMNN, TAAR9, NDNF, GJE1, DNM3, ZRANB1, ZNF124, SLC25A46, FAM47E-STBD1, NPFFR2, OSTN, SSU72L5, RXFP2,
CRLF2, CNTNAP2, BUB1B-PAK6, HECA, PLN, MSR1, KCNJ2, SNRPN, TMEM178A, CATSPERB, DSCAM, TSPAN19, LRRN3, RNASE9, LRRIQ1, FNDC7, IFNG, PITRM1, CRISP2, VSIG2, RBM27, KLHL41, IFNE, GIMD1, TMPRSS11D,
PTP4A1, MON1B, ZFP37, WFDC10A, PGC, OR52J3, SPINT4, OR6C2, CRNKL1, OR10A4, PCDHGB7, OR10A7, PCDHB15, OR2A7, LYRM9, CCR2, MRPS35, CARD18, OR11H4, CFAP126, TRAK2, EYA4, CFAP54, PBX1, OR4C13,
STXBP3, IL17F, TSLIG3B, SMIM30, OR4M1, FFAR4, GOLGA8B, B4GALNT2, ATP6V0D2, OR2T5, VCX3B, TGFBR1, FOSB, CARD8, OR5D18, TEX50, OR4C16, KLRC4, PMPCB, PCDHA8, KRTAP20-3, HTR3A, ACSM3, LYPLAL1, FGB,
HIGD1B, PSG8, NCR1, CDH15, RPL38, OR2A12, OR2K2, FGG, RNF220, COPS4, CPA4, MED12, SLC1A6, ETFRF1, TRAPPC3L, WDR76, MFAP1, ZMPSTE24, ASB11, CCDC152, CLDN12, GOLGA1, VPS72, GSTA5, OR5L1,
OR4C6, GNG11, CD200R1L, NKAPL, NR2F2, RNF20, PGAP4, ETFBKMT, ARTN, GRWD1, GIMAP2, MYH4, ERCC1, ITGBL1, NFAT5, SULT1E1, PCDHA10, LPAR4, TRPM8, MFN1, FRMPD4, CR2, APOOL, SLCO1B3, KLB,
MIPEP, CAPN7, RBM33-DT, FCER1A, SFTA2, LYG2, OR10G7, SLC26A3, DMXL1, DORIP1, GOLGA8Q, SMR3A, UBQLNL, A1CF, MMP10, NMUR2, PRR27, CLCN5, RFTN2, OR4K5, TTC39C, NEO1, IDO2, NEBL, FMO3,
MIURF, AFF3, ALMS1, FSTL5, OR4Q3, PI3, AGR3, MMP1, OR13C5, COL14A1, SUGCT, ACSS3, CMC2, SLC13A1, OTOL1, STEAP2, FABP2, OR4K2, CD163L1, PCDHB14, POU2F1, NOX3, OR1B1, ADH6, ICOS,
OR10AG1, MS4A3, SPRY1, DSG4, TAFA2, OR8B8, XIRP2, MRPL15, RBMXL2, OMD, ZKSCAN2, SGMS2, ANKEF1, MRPL54, OR52N4, NDUFAF5, BMP4, OR1L3, CCNB3, AP1AR, KIF20B, KDM3A, SLC39A13-AS1, VAPB, ZBBX,
IL22RA2, GARIN4, EFCAB11, DCN, IBSP, HSD17B2, TDP1, ABCA10, PIK3C2G, FUT5, TRIM49D2, OR4C11, OR52H1, ZNF770, SLC9A9, SHROOM3, TAAR2, CHRNA9, EPGN, AAR2, MAP3K19, EPYC, PLA2G4A, GALNT15, ANGPTL3,
DKK2, UBE2NL, EQTN, PDE6C, HTR3B, LEAP2, MYH8, JHY, SMCP, RFPL4B, SOSTDC1, KLHL5, ZBTB40, TCIM, OR8J2, DTX3L, RPE65, OR5W2, SLC39A12, ADPRH, ZFC3H1, EYA1, CENPI, GLB1L3, SPATA9,
KRTAP20-4, DNAJB13, CEP41, OR4S2, PRRG4, DMAC1, SLC31A2, OR4D10, MMP12, GLRA2, PHKA1, FPGT-TNNI3K, PPIAL4E, APOL3, LOC105378220, LIPH, OR9H1, BTG4, OR6P1, VCX, NUBPL, FAM186B, PPM1A, METAP2, HOATZ,
FSHB, PTPN11, SH2D1A, RPAIN, OR5D16, RPL6, SH3YL1, OR10H2, NECTIN3, TRPC6, GKN2, BRIX1, ICMT, COX7A2, COG3, NCOA7, ANKRD53, ODAM, OR8K5, ABCC1, VCL, SRSF8, WDR26, AMPD1, PRSS27,
NMS, RNF10, SPSB1, TLE2, UBE2E3, NHLH2, AZU1, CENPO, JAG1, ING3, KLRF1, BCKDK, MAGEA4, S1PR3, FKBP7, BICRA, ETNK1, PMF1-BGLAP, TRIP4, FAABTP, PCLAF, OR4L1, UBA3, OR2AP1, PDE8B,
OR6Y1, KRT24, ENTHD1, GJA8, SCYL2, CLEC17A, DEFB130A, DLX1, CHCHD2, CPA5, TRIM22, MSRB3, L3MBTL1, FYCO1, OR5L2, PCGF6, GFRA1, CD163, SAMD9L, GPRC6A, SLC38A9, CERKL, RGS18, ADAMTS13, MC2R,
ARHGEF26, GTPBP1, REXO2, CLEC3B, IMPG1, SPDYE8, GFRAL, OR2L3, GABRR2, GLYATL3, IL33, OR5I1, CD101, ELMOD1, LUZP2, ERC2, BRINP2, TNFAIP3, DEFB106A, SERF1A, SERF1B, CXXC4, LYRM7, PRXL2A, OR8B3,
ZNF519, BMPER, OR10G8, CYP7A1, OR5V1, TBR1, HIVEP2, MGA, PPIG, MUC15, DEFB107B, DUSP28, CLEC7A, PRKG2, AGPAT5, GABRG2, OR8K1, CLEC2D, CR1, PCDHGB3, KLRC1, ABCC9, TAS2R39, OR5H6, GZMH,
GHRHR, PABPC5, CSN1S1, CLDN14, TNFRSF11B, GRAMD2B, OR8J3, LHX8, PAQR3, TPX2, SPINK14, GLYAT, OR11H7, NPIPB11, PBRM1, MYPN, HRNR, CLDN17, AK5, CSNK2A2IP, CEP128, RBMX, KRT28, DRC8, DCTN3,
PHLPP1, KRTAP4-9, IL18R1, LOC100996750, TNFSF15, HYAL4, TXLNB, LDHB, COL4A2, SLC25A16, ITFG1, DTX4, AASDHPPT, CSF1, UBAP1L, OR2A1, NUP205, PRR23D2, TRIM51G, IGF2R, PCDHA11, CYP3A43, B3GLCT, TMEM165, SORBS2,
OR4A47, SMU1, RRM2, IGSF6, FBXO45, RNF125, SALL4, PALMD, GULP1, COL28A1, RNF222, HTN3, ALG13, EI24, DSPP, NAALAD2, B3GNT4, SEC24C, DCBLD1, OR4K14, COLEC10, KLRC2, LURAP1L, PM20D2, AP5M1,
IGSF23, MCM3AP, MALRD1, UBN2, MINDY2, CFAP300, SORBS3, TMC5, QPCT, GPR65, KLF7, KRTAP19-3, THEMIS, PFDN4, MYRFL, PCDHA6, S1PR1, CYLC1, H2BC4, CFH, IFT88, ADGRL2, SERPINI2, CCDC179, OR5H15,
KLRB1, ACRV1, HYLS1, DYTN, TECRL, ANGPTL1, PRC1, ANKRD30B, MAGOHB, XTBD1, TMC1, CDK10, OR4C15, ARPP21, SNX7, RCBTB2, PCDHGA10, HOXC4, RBM46, ITPRID1, KDM4F, SLC25A33, HMBS, MUC7, PREX2,
ZNF93, PTPRU, OR6K3, UTS2, VWA5A, SCYGR2, TARBP2, MEI4, TMED6, MUSK, OR13C2, LRRC28, SERPINB3, SERPINB4, ARL13A, VSTM4, KRTAP17-1, COX6A2, RPS6KB1, EFCAB3, KERA, CLK4, EXOSC3, CYP2C19, TUBD1,
ANXA1, SDC2, NECAP1, TRIM40, DTNA, PGAP1, GPR52, ASB15, NR3C1, SNX24, OR6C4, KRTAP22-1, AWAT1, RASAL2, PNPLA8, OR52E5, VN1R5, SLF1, CPHXL, STS, VWA2, RPA3, ACBD7, HTR2A, CD83,
OR4E1, GORASP2, MMP27, RDH12, ZNF880, MBD3L5, PRODH2, SLMAP, SACK1B, RTCA, VMA21, UBXN4, TFEC, ARHGEF33, CNTN1, GPSM2, F8, BCO2, JADE3, GPR32, HAO1, GARIN1B, DISP1, DDAH1, REG3A,
CAPN13, OR2AT4, TMEM106B, IL24, OR4D6, DAZL, TFAP2B, BAG2, ADRA1B, TGM3, NR2F1, SGCA, GLCCI1, PCDHA1, MAP1LC3C, LECT2, NAP1L2, LRRC39, PIAS2, BRPF3, GPR22, USP25, ZNF99, COX7C, KIT,
DEPDC5, ADD3, CLDN18, STAT4, NREP, KCTD6, OR5M8, UNC5C, SLC25A38, HOXA6, RETN, SMIM17, PTHLH, CTXN2, OR4K13, KLF5, PRAMEF17, PLSCR5, MARCKS, TFAP2D, PCDHGB5, MRPL40, MRPL47, IL12B, SMG8,
PPP1R3A, OR10T2, ARSH, SLC25A41, MEP1A, ZNF431, OR5H1, MTNR1B, SEMA3C, OSTC, YPEL2, CHST7, KRT39, IL27, AGAP4, MAPK4, P2RY13, OR4A16, CNKSR2, AARSD1, SPECC1, KLRC4-KLRK1, FOXG1, SARS2, WASF3,
OR6C65, CEP290, FTO, TINAGL1, CDC16, LIPJ, ICE1, MARCHF7, FMC1-LUC7L2, BCL2A1, OR2AK2, OR6C75, FZD1, MMP2, PARP15, OTOGL, ZBTB33, CXCL9, MBD3L2, PEX19, CST9L, SUPT6H, IFNA8, OR5P3, VPS45,
PVRIG, OLAH, IL2, SQOR, HPGDS, CNGB3, LMOD2, TMIGD3, ZC2HC1B, KRTAP20-2, DSG3, OAS3, DGCR6L, OR52R1, OR6F1, IL18RAP, NGLY1, ADAM18, BHMT, SPDL1, GPC6, AADAC, OR56B1, CD82, LYZL1,
RIOK3, MROH2A, OR5AS1, RAMP2, SLC10A4, PLXNA2, LEMD3, MAGED4, MCU, RPL36, LCLAT1, LIN28B, RHNO1, RPS27L, LCE3C, WDR7, ZSCAN9, GPR45, CHIA, DEFB125, NEUROD4, CD38, FAT4, OR4C46, OR6A2,
ELSPBP1, RAB14, MAK16, OVOL2, CPAMD8, RBM14-RBM4, AGMO, KIFC3, EPHA3, NEIL1, TROAP, NSUN6, ZP4, SPATS2L, SLC7A2, CCDC74A, TIMM50, NTNG2, TARDBP, ADRM1, CA3, OR2W3, KCNMB4, FFAR3, MLLT3,
ARL5B, PARS2, SSBP1, CASP14, UCMA, SELENOW, ITGAV, NDEL1, STARD3NL, FANCC, OR14J1, SCO1, ABCB1, UNCX, IL15, MS4A1, OR9I1, MPV17L, CLPSL1, GPA33, C6orf89, KIF2B, YY2, METTL2B, NDUFA8,
SLC5A12, ASB14, NBPF19, IFNAR1, VANGL2, CRYAB, ZMAT4, PTPRQ, OR7C2, CDKL4, ASB4, FAM240A, ZNF117, HLA-DQB2, GGA1, NAT9, RAPGEF3, CHMP6, OR7A5, RGS1, TRIM6-TRIM34, APBB1IP, POLR3F, ZNF620, KRT222,
EHF, CNBD1, PRKG1, PMEPA1, IFI16, PLGLB2, CLCA4, BCAS4, ZBED3, NUP133, GABRG1, SNX12, ZNF619, CTIF, DHRS9, RNASE7, GYS2, OR8S1, GUCY2D, POSTN, OR13D1, ARHGEF10L, ADAD1, NEU3, ERMP1,
BCS1L, CASP1, DMAP1, ERV3-1, CUTC, ATP11C, TRPS1, CFHR3, IMMP1L, OR7C1, CCNG1, CSDE1, CXCL11, LEKR1, ZNF444, RPS8, TRPC1, MARCHF9, CMKLR2, DEFB130B, SPATA31F1, SLC38A12, EVI2B, SPATA13, GSTA1,
GSTA2, VHL, MAB21L2, TDRD15, MORC4, MANBAL, CCNJ, SLITRK5, SLITRK1, FLG2, ERCC6L, PPP1R12B, OR9K2, POLR1A, RNASEL, MACC1, TCEAL2, DNAJA1, FAM216B, GNAS, COX15, CYLD, OR5F1, APTX, CACNA1D,
NME9, AMTN, IQCJ, SCARB1, TMEM176B, FAM24A, SRI, LIPK, PCDHA5, MLPH, STAM, FIGN, NUBP2, ATP12A, MSX2, MYH15, CASP10, ZFP1, TOR1AIP1, ZSCAN30, ZNF585A, TMEM126A, ZNF195, MYH1, FAM240B,
GALNTL6, PITPNC1, ASXL3, HSPA4L, EMB, FERMT3, OR2M2, ABCB5, TEAD1, TEX15, PCDHGA7, BPIFB6, EVA1A, OR2M3, GLRX2, ZNF2, ERMN, MPZL3, CELA2B, ACSM4, IPO5, PPFIBP1, ANKUB1, SULT1C3, DBF4B,
POLM, EIF4EBP2, OR52A1, DEFB105B, FBN2, CPLX4, EVI5, RASSF6, MPG, OR2G3, NUDCD1, MAGED2, WWTR1, ELK4, ZNF235, ARHGAP11B, ASPN, ZNF107, OR4K1, TPBG, SLC35G1, ZNF664, TRIM13, DHDH, LCE1F,
EDA, RALGPS2, NKX2-2, PCDHB12, ARID2, FBXW10, OPN5, OPN3, OOSP1, GPR87, OR2L13, PYROXD1, RNF180, TRIM49C, OR51M1, OCLN, PAPOLG, MTFP1, MTR, TUT7, H3-3A, H4C7, FUBP3, SKA3, TMEM252,
OR5B2, MTUS2, TLR10, SEMG1, OR7G2, MYCN, ADAM28, TNMD, NLRP4, DEFB127, NEUROD1, OR5A2, SPAG6, MYO1B, GTPBP8, GLIS3, HAUS2, OR12D2, ATP1B3, LRRC57, CRISP3, TRO, CSRP3, PLEKHG7, OR5P2,
MBNL2, KBTBD11, HINT3, RAB44, IFT22, PCDHB13, IL31RA, LIX1, PRKCH, TBX6, NPIPB8, SHPRH, RGMB, TMEM106A, MGAT4C, SNU13, PCNX1, PPP1R2C, VPS13A, RAB33B, LRRC37A2, LSM6, HOXA2, INPP1, SMIM19,
RIPPLY2, NRDE2, MRPL19, CCL18, TMSB4Y, IL33R, OR5D13, IL20RB, KLHL4, CTLA4, OR2T12, ZKSCAN8, CYP4Z1, SULT1C4, GALNT18, OR10G9, GALNT5, LYPD6, SMC4, TENM3, RNF133, AFF1, SEC24A, OR52B6, KNSTRN,
MTERF3, DET1, LMO1, CASP4, UGP2, OR8A1, SEMA6D, MAGEB10, MYO3A, TSLIG1, NUSAP1, ZNF583, GSPT2, JAGN1, OR51B2, ACP2, TNPO1, PCCB, ACYP1, MYH2, GPR34, PANK2, SUCLG1, RTRAF, HIKESHI,
GET1, MTRES1, RIGI, TOGARAM2, ZNF892, SSU72L3, OR8B2, COX7A2L, KBTBD2, EXT2, THYN1, CER1, ZDHHC22, GABRR3, MDFI, PLXNA4, LGALS3, TRPC5OS, TMCO5A, PRAMEF26, HAUS6, MSS51, OR1A2, UMPS, PPARG,
HEATR3, NTRK2, OR51B4, CDKL1, TMEM260, SYNGAP1, PLAAT1, TMEM273, H2AC11, MINDY4B, SSU72L2, ITGAD, TTC23, FBXO16, ERVV-1, KLHL15, WDR17, CLEC1B, SMARCC1, DMRTA1, TTC21B, ZNF595, ANKS4B, CAPZA2, LMOD3,
TRIM55, PROSER1, SPATA7, SPINK8, HAVCR1, SCRN3, SLC6A15, RNASE12, JAK2, DYNC2LI1, KLHL8, KRTAP19-5, OLR1, PCDHGB4, KRT18, UGT3A1, SCN3A, QSER1, IL36RN, MIPOL1, GEMIN2, ATXN7L3B, KCTD4, IFT54, DPH6,
NLRP11, KRTAP4-8, PCDHGA11, MRRF, SPAG5, UBASH3B, ADCYAP1, MPP2, OR5M11, SLC39A14, OR2G6, SLC35B1, ZNF691, OCSTAMP, HEPACAM2, PKN2, OR52B4, CA13, CEP97, TMEM218, USP53, SENP5, SAMM50, KRTAP4-11, ADGB,
OTUD6B, MYOM2, TNFSF11, CSTL1, PSMC2, FDX1, CASP8, KRT20, OR4C3, TMEM244, PCDHB3, THAP5, SOX4, OSBPL1A, FPR1, IL12RB2, RAB43, PCDHA4, SAXO1, RRAGA, PCDHB16, LTBP1, FIG4, SERTAD4, PYDC2,
VIM, DSG1, ESM1, PIK3C3, OR2J1, SUMO4, TEK, TLR4, OR6K6, STK26, FURIN, ZFP2, LRRC70, ASIC5, MRPS30, ARL14EPL, NOSTRIN, RPS7, VDAC2, OR6C68, CWC22, TRPC7, ZC3HAV1, GPX3, OR10H4,
C3AR1, SELENOI, H2AC25, KICS2, MPIG6B, MTLN, CIRSR, SPATA31G1, FOXN3, SLC18A1, SMPD1, INPP4A, OR2T33, RIPK2, KRTAP3-3, DPH2, NFKBIZ, ANTXRL, HOOK3, FAM50B, DAPK2, ZNF708, DACT1, CAV2, KRTAP21-2,
OR2T10, KRTAP6-3, OR9Q2, LALBA, DTWD2, ABHD17C, NEURL1B, CD86, NCAM1, CCNY, OR5AC2, USH2A, IL37, WNT5B, TDO2, CHD1L, MYO16, WNT8B, GPR183, RAB23, CHCHD1, BRMS1L, SDCBP, ARSF, CA1,
PBOV1, ARHGAP33, NME5, CCNB2, IRAK3, TM4SF4, PCDHB6, CD40LG, SEZ6, KIAA1586, FGD2, GJA9, CISD1, FSIP2, ZNF175, RALGPS1, PCDHA7, PCDHA9, ACMSD, FAR1, KRTAP22-2, TMEM17, NT5C3B, DEPTOR, UBLCP1,
TLR2, PLEKHA6, SLAMF7, SEMA3A, NPIPB7, ZNF681, HADH, GAPT, USP43, ATG7, COMMD3, CYP2C8, SLC2A2, RALGAPB, GASK1A, OR52P1, NPIPB12, DEFB109B, TMT1A, PPIAP39, GPC3, PLD3, CDCA4, HSFY2, KRTAP8-1,
UCHL1, SCTR, SLC22A7, MUC21, WDR54, PIGA, PA2G4, RUNX1, IQCF5, MAGT1, OSBP2, OR2M7, ZFP64, ERP29, PPP1R3C, CTTN, NDUFB4, SCN8A, DPPA3, MOGAT1, FAM184A, PAPPA2, OR2T27, TCF7L2, ZNF17,
CYB5R4, TARP, LYRM1, ERI2, PNPLA5, TOX4, MLANA, VN1R2, OR6N1, VEGFD, GARIN2, RAD9B, MUC13, ZNF624, ALPK3, SNTN, CCDC82, TAS2R19, B3GALT1, BTLA, JRKL, MS4A4A, TMEM225, SAC3D1, OR5B21,
DLC1, TAFA4, AQP9, DDX56, SPACA7, VRK1, ATP6AP2, C1QTNF1, CARMIL1, STMP1, CHMP7, SRD5A3, FOXN2, KRTAP3-1, PDHA2, SCN1A, NOBOX, ZIM3, PRSS38, CHCHD7, ROCK2, BBOX1, PLCL2, THNSL1, OR52K1,
PCDHGA5, ZC3H6, ADAM2, POU1F1, CXCR4, DAPK1, HSD17B12, HSD17B13, ZNF546, GP2, HVCN1, APOH, BMX, CCDC7, TMEM150B, ZKSCAN3, GLTPD2, AKR1A1, FER, TMEM156, TMPRSS15, GSTO1, LARP1B, XPR1, KCTD3,
KCTD5, FAM171B, COMMD3-BMI1, NABP1, NDUFB5, SPINK13, NPIPA5, KLHL28, FAM229B, VPS26A, OR51L1, GNAO1, MROH2B, PLAG1, TNFAIP6, TNIP3, FSD2, TAS2R8, GABRA2, SLC30A6, CHGA, ATG10, OSGIN2, IRAK2, PCDHB8,
FGL2, GNL2, KDELR2, STK17A, TMPRSS11E, UQCRC2, OR1Q1, TMEM144, P2RY1, BCAP29, DDX46, SLFN12, ERI1, SP140, ITFG2, MYH10, PRRT1, DERA, OR2L8, TRMT11, VSIG1, TRIM49B, OR8G1, SERPINA7, HSPA4,
RPN2, ZNF608, GCG, COMMD4, SEMA4B, PRRC2C, ATOSA, PABIR3, KRTAP1-4, DCT, OSTM1, ZNF596, MFSD11, APPL2, DTWD1, NDUFA12, ZWINT, ATXN1L, NR2E1, FAM227B, LYZL4, MRGBP, CCDC83, ABCA5, NCK2,
SLC39A13, SLC44A1, C1GALT1C1L, TBC1D8B, PPIAL4D, PPIAL4G, PARM1, SPRR1A, RNPC3, NXT2, ZNF713, CHGB, EHBP1, TMTC3, ANKRD22, MIER3, CD274, ARHGAP5, CDK7, CDK8, AKR1E2, TLR7, MNAT1, GKN1, CDSN,
ATF7IP, PCDHGC3, RNF182, STX19, TWNK, CFAP299, PPIAL4H, OR14L1, WDR19, F13B, ZGLP1, SIAH3, THAP1, LTA4H, BCO1, SPATA45, PTRH2, GOLGA6D, GOLGA6C, GOLGA6B, OR5H14, OR2M4, TRAPPC12, OR56A4, NSUN3,
SRRM2, IL13RA1, FBXL5, OR3A2, CYBB, TMEM181, AGO3, ANKRD37, FUT8, KCNH5, LRRC31, ANGPTL5, TPH2, ZNF765, RXRG, ZNF268, FTSJ1, TCEAL7, MDM4, LCN15, MBTPS2, ZBED11, GNAT3, ROBO2, ARHGEF11,
ADH1B, ADH1A, EHD1, TXNDC8, HEATR4, IGFL4, FIGNL1, TNFRSF13B, IFNA2, IFNA1, RNF17, TMEM14B, HABP2, CETN3, AMBP, OR8D4, GOLGA6L9, GOLGA6L4, TMEM232, OR2A14, CCDC91, SAA2, GPR82, SOAT1, PKHD1,
IARS2, HTRA1, SFTPA1, DEFB108B, MRTFB, COQ8A, TEX46, OOSP4B, OOSP4A, OR1R1, KRTAP26-1, SCUBE2, ZNF426, CSRNP3, PCDHGA2, EMP1, EFCAB8, OR6X1, GOLGA6L22, LPXN, ADGRF3, SLC22A5, ASCL5, ZNF485, TAS2R13,
HBB, TIAM2, AFM, CNTNAP4, TRIM15, MVK, PLEKHG1, LIPM, H2BC9, CALHM4, GOLGA6L25, CHMP1B, TRIML2, IL21, ASXL1, TSPAN13, TYR, HMGB4, HOXA1, AICDA, SFRP4, NEDD1, CLEC4M, KCNF1, PDXDC1,
CST9, ABCG1, TMCC2, ZHX2, GNG5, DDX5, PRR5L, MSTN, LRIG3, FAM114A2, RNF141, CDC20, TCN1, SNX10, KRTAP13-2, SGCD, SNRNP70, EXOC4, SPTSSA, C1D, USP13, TJP1, SENP8, RPL17-C18orf32, OGN,
MFAP3, NOL6, HADHB, CCL7, TMEM191B, KRTAP21-1, UGT1A7, OR2A42, TMEM176A, BTN1A1, LRRTM4, LNP1, ARHGEF4, OR11H6, YTHDC2, ZNF18, TMPRSS11B, DNAI2, OR2A5, RTCB, NIPA1, GZMK, C1QTNF3, KRTAP6-1, NPIPB3,
NPIPB4, OR7D4, TRIM38, CYP2C9, DUSP5, FKBP4, TMOD4, TMOD1, TOMM70, TMEM94, VXN, SMIM35, EPCIP, TRAPPC6A, GOLGA8A, PCNP, REG1A, HPCA, MNDA, PSG9, PSG3, UBXN11, SORCS3, ANKFN1, CD52,
CYP27C1, MT1F, RFC3, TUBAL3, PSG11, PSMD9, LPL, SLC25A24, ZNF486, INTS8, GAP43, CDK15, MSI2, LUM, KYNU, RGPD1, BIRC3, MID2, SNAP23, ZNF106, EHHADH, CCDC61, PLXDC2, VTA1, ARHGEF7,
SLC5A4, CCDC117, ZNF326, RNASEH1, FCER2, SYVN1, BAZ2B, YARS2, SPDYA, SASH3, PPOX, DNAL1, DAD1, ZNF689, OR10C1, PELI2, CEACAM8, USP5, SPART, ARSL, DOP1A, PGAP6, RTL9, SYT15B, SNRPD2,
PSG5, MRAP, ARG2, OR7E24, UBQLN2, CERS4, CDC5L, NSUN7, ACSM5, ZNF214, USP32, KCNJ16, ASL, GALNT1, GPRASP1, CEP44, PPP4R2, RTP1, TMC2, CTPS1, RAB3IP, WWC1, UBE2F, LRRC2, CNN2,
TCHHL1, PSMC6, MYBPC1, RWDD1, ADGRG4, EHD2, CYTIP, BNIP1, TVP23C-CDRT4, ARK2N, RNF215, GRHL3, PDILT, PEX5, POMP, TNFRSF17, CD79A, FGGY, MSMO1, EAPP, RNF185, PRPF38A, LMNTD1, JADE2, SEMA4F,
TENT2, PLPPR4

Gene list: EVX2
Link: https://ncbi.nlm.nih.gov/gene/344191
